Gene set: PSMB5
Species: Homo sapiens
Database: Enrichr library huMAP
Set type: proteins that physically interact with the named protein or belong to its complex
Resource: http://proteincomplexes.org/

Genes (12):
- AKIRIN2 (akirin 2)
- B4GALT4 (beta-1,4-galactosyltransferase 4)
- FBXO7 (F-box protein 7)
- PRSS3 (serine protease 3)
- PSMB3 (proteasome 20S subunit beta 3)
- PSMB9 (proteasome 20S subunit beta 9)
- PSME1 (proteasome activator subunit 1)
- PSME2 (proteasome activator subunit 2)
- PSME4 (proteasome activator subunit 4)
- PSMG2 (proteasome assembly chaperone 2)
- TTF2 (transcription termination factor 2)
- UBFD1 (ubiquitin family domain containing 1)
